microRNA set: USP39
Species: Homo sapiens
Database: miEAA, miRTarBase mature

microRNAs (1):
hsa-miR-193b-3p
